Organism: Homo sapiens
Source: miEAA, NPInter mature

microRNAs (2):
hsa-miR-205-5p, hsa-miR-299-3p

microRNA set: NONHSAG017175
